Organism: Homo sapiens
Source: Enrichr library OMIM Disease
Set type: genes associated with a disease
Resource: http://www.omim.org/downloads

Genes (14):
- PDHA1 (pyruvate dehydrogenase E1 subunit alpha 1)
- LRPPRC (leucine rich pentatricopeptide repeat containing)
- NDUFV1 (NADH:ubiquinone oxidoreductase core subunit V1)
- SDHA (succinate dehydrogenase complex flavoprotein subunit A)
- NDUFS7 (NADH:ubiquinone oxidoreductase core subunit S7)
- NDUFA2 (NADH:ubiquinone oxidoreductase subunit A2)
- DLD (dihydrolipoamide dehydrogenase)
- NDUFS3 (NADH:ubiquinone oxidoreductase core subunit S3)
- NDUFS8 (NADH:ubiquinone oxidoreductase core subunit S8)
- SURF1 (SURF1 cytochrome c oxidase assembly factor)
- COX15 (cytochrome c oxidase assembly factor COX15)
- BCS1L (BCS1 ubiquinol-cytochrome c reductase complex chaperone)
- NDUFS4 (NADH:ubiquinone oxidoreductase subunit S4)
- NDUFAF6 (NADH:ubiquinone oxidoreductase complex assembly factor 6)

Gene list: leigh syndrome
